PMC7090014-41598 2020 61738 MOESM7 ESM.xlsx-JOvsJT DEG down-KO Name
Homo sapiens, Enrichr library Rummagene signatures

Study: PMC7090014
Set type: gene sets mined from supplementary tables of open-access papers
Resource: https://rummagene.com/

Labelled down (1363):
A2M, AASS, ABCA1, ABCA12, ABCA2, ABCA4, ABCA5, ABCC1, ABCC10, ABCC3, ABCC5, ABHD12B, ABHD8, ABI2, ABLIM1, ABTB3, ACAA1, ACACA, ACACB, ACAD11, ACAD9, ACE, ACHE, ACLY, ACOD1,
ACOT11, ACOT7, ACOX1, ACP1, ACP3, ACTA1, ACVR2A, ACY3, ADAM10, ADAM11, ADAM28, ADAM33, ADAM9, ADAMTS15, ADAMTS17, ADAMTS18, ADAMTS20, ADAMTS5, ADAMTS6, ADAMTS9, ADCY1, ADCY2, ADCY3, ADCY4, ADCY9,
ADGRA2, ADGRA3, ADGRB1, ADGRB3, ADGRF5, ADGRG1, ADGRG2, ADGRG4, ADGRG6, ADGRL1, ADGRL2, ADGRL3, ADGRL4, ADGRV1, ADHFE1, ADO, ADORA1, ADPGK, ADPRH, ADRB2, AEBP2, AFF2, AGFG1, AGMO, AGXT,
AGXT2, AHI1, AHR, AK3, AK9, AKAP13, AKAP14, AKAP6, AKAP7, AKT1, ALCAM, ALDH5A1, ALDH9A1, ALG11, ALG12, ALG8, ALK, ALMS1, ALOXE3, ALS2, ALX4, AMER1, AMOT, ANKIB1, ANLN,
ANPEP, ANXA2, ANXA2P2, ANXA3, ANXA5, ANXA6, AP3D1, APC, APOA1, APOB, APOD, APOE, APOL1, APOL2, APP, ARAP1, ARAP3, ARF4, ARF6, ARFGAP1, ARFRP1, ARHGAP10, ARHGAP35, ARHGAP5, ARHGEF1,
ARHGEF10, ARHGEF11, ARID2, ARIH1, ARL10, ARL15, ARNT, ARPC5, AS3MT, ASAH2, ASB13, ASB14, ASB15, ASB3, ASB7, ASGR1, ASGR2, ASH1L, ASMT, ASPG, ASPH, ATF5, ATF6, ATG16L1, ATN1,
ATP1B1, ATP2A1, ATP2A2, ATP4A, ATR, ATRX, AXIN1, B3GALT2, B3GNT9, B4GALNT4, B4GALT2, B4GALT3, B9D2, BACE1, BACE2, BAG2, BAG3, BAG5, BAX, BBS1, BBS2, BBS4, BBS9, BCAN, BCL10,
BCL2, BCL3, BFSP2, BGN, BICD1, BMF, BMP6, BMP7, BMPR2, BNIP2, BNIP3L, BOK, BORA, BRD3, BRD8, BRMS1, BTC, BUB3, C1QTNF6, C1S, C2CD3, C3, C4A, C4B, C4B_2,
C6, CABIN1, CACNA1A, CACNA1C, CACNA1D, CACNA1E, CACNA1H, CACNA1I, CACNA2D1, CACNA2D2, CACNA2D3, CACNA2D4, CACNB1, CACNB2, CACNG8, CALD1, CAMK1, CAMK2B, CAMKK2, CAND1, CANX, CAPN1, CAPN10, CAPN3, CAPN5,
CARD11, CASK, CASP1, CASP6, CASP7, CASP8, CAST, CBL, CBX7, CC2D2A, CCDC92, CCKAR, CCN1, CCNA2, CCNE1, CCNG2, CCR1, CCR9, CCT2, CCT4, CCT8, CD109, CD163, CD200, CD209,
CD247, CD38, CDC37, CDC42, CDH1, CDH12, CDH13, CDH20, CDH22, CDH23, CDH4, CDH6, CDH7, CDK20, CDK4, CDK5R1, CDK5RAP2, CDK6, CDK9, CEL, CELSR1, CELSR2, CEP104, CEP112, CEP120,
CEP162, CEP164, CEP170, CEP350, CEP44, CEP68, CEP83, CEP85, CERT1, CETN2, CFB, CFH, CFI, CFL1, CFTR, CGN, CHAD, CHD1, CHD5, CHD6, CHEK2, CHFR, CHL1, CHPF2, CHRM3,
CHRM4, CHRM5, CHRNA2, CHRNA4, CHRNA5, CHRNA9, CHRNB1, CHST1, CHST11, CHST12, CHST14, CHST15, CHST5, CHST6, CHST8, CHSY1, CIITA, CILK1, CIRBP, CIT, CLASRP, CLEC11A, CLEC4E, CLK1, CLTC,
CLU, CNBP, CNGA4, CNGB1, CNST, CNTLN, CNTN3, CNTN5, CNTNAP2, COBL, COQ4, COQ6, CORO7, COX18, CPA1, CPA6, CPE, CPM, CPS1, CPT1A, CPXM1, CRABP1, CREB3, CRHR1, CROCC,
CROT, CSNK1D, CSPG4, CSPP1, CTDSPL2, CTNNB1, CTNNBL1, CTNND1, CTRC, CTSA, CTSF, CTSH, CTSS, CTSZ, CXCR4, CYP11A1, CYP2R1, CYP4B1, CYP51A1, CYP7A1, DAG1, DAPK1, DBR1, DCAF11, DCAF12,
DCC, DCK, DCP1B, DCTN1, DCX, DDHD1, DDHD2, DDX17, DDX43, DET1, DGUOK, DHCR24, DHCR7, DHRS7C, DHRSX, DHX9, DIAPH2, DIO2, DIO3, DLG1, DMBT1, DMC1, DMD, DMGDH, DMRT3,
DNAI1, DNAI2, DNAI7, DNAJA3, DNAJA4, DNAJB11, DNAJB5, DNAJB6, DNAJC1, DNAJC10, DNAJC13, DNAJC16, DNAJC18, DNAJC19, DNAJC5, DNAJC6, DNAL1, DNM1, DNM1L, DNMBP, DNMT3A, DNMT3B, DNTT, DNTTIP1, DOCK2,
DOCK3, DOCK4, DOHH, DPH5, DPP4, DPP7, DPP9, DSCAM, DSE, DSG2, DSP, DST, DUS2, DVL1, DVL1P1, DYRK1A, DZIP1, ECE1, ECI2, ECPAS, EDC4, EDNRB, EEF1A1, EEF1A1P5, EEF2,
EEF2K, EGF, EHD2, EHD3, EHD4, EIF2A, EIF2AK2, EIF2AK4, EIF2B4, EIF3F, EIF4G1, EIF5B, ELK1, ELOVL4, ELOVL6, EMD, EML3, EML6, ENPP2, ENPP4, ENPP6, EOGT, EP400, EPHX1, EPHX2,
EPOR, EPS15, ERC1, ERF, ESAM, EVPL, EXO1, EXT1, EYA2, EYA3, EZH1, F8, FAAH, FABP2, FABP3, FAM161A, FANCA, FANCC, FANCG, FANCI, FARP1, FAT4, FBH1, FBLN5, FBN1,
FBXL13, FBXL4, FBXO11, FBXO15, FBXO16, FBXO40, FBXO47, FBXO7, FBXO8, FBXO9, FBXW9, FCSK, FFAR4, FGA, FGFR1, FGFR2, FGFR3, FKBP1A, FKBP1C, FKBP6, FMN1, FN3KRP, FOSL2, FOXO3, FPGT-TNNI3K,
FRS2, FSHR, FTH1, FUNDC1, FUT8, FXN, FZD3, GAA, GAB1, GABPB1, GADD45A, GANAB, GAS6, GATA6, GCK, GDNF, GEM, GFAP, GGH, GGTA1, GHR, GIT1, GIT2, GLRB, GNA12,
GNAL, GNAQ, GNB5, GNG2, GNG5, GNG5B, GNRHR, GOLGA1, GOT1, GPC1, GPC6, GPCPD1, GPHN, GPR119, GPR135, GPR146, GPR157, GPR158, GPR55, GPR75, GPR75-ASB3, GPR84, GPSM2, GPX4, GRB2,
GRIA1, GRID1, GRID2, GRIK2, GRIK3, GRIK5, GRIN1, GRIN2A, GRIN2D, GRM5, GSK3A, GSK3B, GSN, GUCY2C, GZMB, GZMH, HAAO, HAND2, HBB, HBD, HBE1, HBEGF, HBS1L, HBZ, HCK,
HCN4, HDAC10, HDAC11, HDAC3, HDAC7, HDAC8, HDAC9, HDGF, HERC1, HERC2, HERC4, HES1, HHIP, HIBCH, HLCS, HLF, HMGB2, HMGXB4, HNRNPK, HNRNPL, HNRNPM, HOMER1, HPSE, HRH2, HS6ST1,
HSD17B7, HSPA4, HSPG2, HTATSF1, HTR4, HTT, HYDIN, IAPP, ID1, ID4, IDO1, IDS, IFT88, IGF1R, IGF2R, IL11RA, IL17RE, ILF3, INCENP, INHA, INPP4A, INTS3, INTS6L, IQGAP1, IRF2,
IRF4, IRF5, IRS2, IST1, ITFG1, ITGA1, ITGA10, ITGA3, ITGA4, ITGA6, ITGAV, ITGB3, ITGB4, ITGB5, ITGB8, ITLN1, ITLN2, ITPK1, ITPR1, ITPR3, IVNS1ABP, JAK2, JAM3, JAZF1, JDP2,
JMJD1C, JMJD7, KALRN, KANSL1, KATNA1, KBTBD11, KBTBD2, KCNA4, KCNB1, KCND2, KCNH5, KCNH6, KCNH7, KCNJ6, KCNJ8, KCNJ9, KCNK1, KCNK2, KCNK3, KCNN2, KCNN3, KCNQ1, KCNQ2, KCNQ3, KCNQ4,
KHK, KIF23, KIFC1, KIN, KLC1, KLF3, KLF4, KLF5, KLHL10, KLHL11, KLHL14, KLHL21, KLHL23, KLHL32, KLHL33, KLHL6, KMT2A, KMT2C, KMT2E, KPNA2, KRT1, KRT2, KSR2, KTN1, LAMA4,
LAMB1, LAMC3, LBR, LCP2, LDLR, LEMD3, LEPR, LGALS1, LGALS3BP, LGMN, LHCGR, LHX5, LINC02210-CRHR1, LITAF, LLGL1, LMLN, LMNA, LNPEP, LOXL1, LPGAT1, LPL, LRP2, LRRC49, LRRK1, LRRK2,
LRSAM1, LTB4R, LTBP1, LTC4S, LUC7L2, LUM, LYL1, LYZ, LZTFL1, M6PR, MAFB, MAGT1, MALT1, MAP2, MAP6, MAP7, MAP7D1, MAP9, MAPK7, MAPKAPK3, MARK1, MARVELD2, MASP1, MBD3, MBNL1,
MC2R, MCL1, MCOLN2, MDH1, MECOM, MED13, MED15, MED16, MEF2A, MEF2D, MEIS1, MEIS2, MGAT2, MGAT5B, MGRN1, MIB1, MICOS10-NBL1, MLF1, MLKL, MLX, MMACHC, MMD, MME, MMP13, MMP14,
MMP16, MMP17, MMP2, MMP28, MOV10, MOV10L1, MPHOSPH10, MPV17L, MRAS, MRE11, MRPL58, MSH2, MSH4, MSH5, MT-CO1, MTNR1A, MUC2, MUL1, MUTYH, MX1, MX2, MYB, MYBPC1, MYBPC2, MYLK,
MYO15A, MYO5A, MZF1, NAV2, NAXD, NBL1, NBR1, NCAM1, NCAPD3, NDEL1, NDUFAF5, NDUFAF6, NDUFC2, NDUFC2-KCTD14, NDUFS1, NDUFV2, NEB, NEDD1, NEDD4L, NEDD8, NEGR1, NEIL3, NEURL4, NF2, NFAT5,
NFIA, NFIX, NFKB1, NFKBID, NFYB, NGFR, NICN1, NID1, NIM1K, NIN, NNT, NOCT, NOG, NOP56, NPHP4, NPPC, NR1D1, NRBP1, NRCAM, NRDC, NRP1, NRP2, NSD1, NTN4, NUDT9,
NUMBL, NUP133, NUP153, NUP188, OAZ1, OBSCN, OCLN, ODF2, OGG1, OGT, ORC1, ORC4, OSMR, OTUD4, OTULIN, P2RX5, P4HTM, PAK1, PAK5, PALM2AKAP2, PAN2, PAOX, PAPSS1, PARD3, PARG,
PBK, PBX2, PCDH15, PCF11, PCM1, PCSK5, PCSK9, PDCD10, PDCD4, PDE3A, PDE4A, PDE4DIP, PDE6A, PDE6G, PDE7A, PDGFA, PDGFB, PDGFRA, PDGFRB, PER1, PERP, PFKFB1, PFKFB3, PFKFB4, PHACTR3,
PHB2, PHF20, PHLPP1, PHYH, PIGG, PIGL, PIGM, PIKFYVE, PIM1, PIM3, PIP5KL1, PITX2, PKD1L2, PKN1, PKP1, PKP2, PLAU, PLCG2, PLCL2, PLD5, PLEKHA8, PLEKHA8P1, PLEKHG5, PLG, PLOD1,
PLS3, PLTP, PLVAP, PM20D1, PMP22, PMS1, PNISR, PNPLA8, POLA1, POLA2, POLD4, POLG, POLN, POR, PPIF, PPIL6, PPP1R10, PPP1R27, PPP1R9B, PPP2R3A, PPP4C, PPP4R1, PPP4R4, PPP5C, PPP6C,
PRAG1, PRC1, PRDX6, PREP, PRKCD, PRKCE, PRKCSH, PRKD1, PRKDC, PRKG1, PRLR, PROM1, PROS1, PRPF38B, PRSS12, PRSS23, PSMA6, PSMB5, PSMB7, PSME1, PSME4, PTAFR, PTCH2, PTEN, PTGER1,
PTGER3, PTP4A2, PTPRA, PTPRD, PTPRE, PTPRK, PTPRM, PTPRN, PTPRO, PTPRQ, PTPRR, PTPRS, PTPRT, PTPRU, PUF60, PXK, PXN, QKI, QPCT, QTRT2, RAB11A, RAB12, RAB27A, RAB28, RAB30,
RAB36, RAB37, RAB3A, RAB3D, RAB6A, RAB6C, RAB6D, RAB8B, RABEP1, RAC1, RAC2, RACK1, RAD52, RAD54L2, RALA, RALGDS, RAN, RANBP3, RAP1GAP2, RAP2A, RAPGEF5, RASAL2, RASGRP1, RASGRP2, RASGRP3,
RB1CC1, RBBP6, RBL1, RBSN, RCL1, RDH12, RDH16, RDH8, RDX, RECQL4, REL, RELN, REM1, RERE, RERG, RERGL, RFC1, RFT1, RFX4, RFX6, RGL2, RGMA, RGS2, RGS9, RHBDD1,
RHOA, RHOG, RIMBP2, RIPK2, RND2, RNF11, RNF111, RNF121, RNF122, RNF170, RNF180, RNF19A, RNF19B, RNF20, RNF31, RNF5, RNH1, RNPC3, RNPS1, ROBO2, ROBO3, ROBO4, RP2, RPGRIP1L, RPRM,
RRBP1, RRM2, RSAD2, RSKR, RTTN, RYR1, RYR2, RYR3, SACS, SAP130, SAP30, SCLY, SCMH1, SCN2A, SCN5A, SCN8A, SCRIB, SDCCAG8, SEC24B, SELENBP1, SELL, SELP, SEMA3B, SEMA3F, SENP5,
SEPTIN4, SERBP1, SFRP2, SGCB, SGK1, SGPP1, SH3BP2, SHANK2, SHC3, SHISA5, SIAE, SIAH1, SIK1, SIK2, SIK3, SIN3A, SLC16A3, SLC16A7, SLC16A9, SLC25A26, SLC25A38, SLC35A2, SLC35E4, SLC35F5, SLC43A1,
SLC43A2, SLC4A7, SLC52A3, SLC6A2, SLC6A4, SLC7A14, SLC7A7, SLIT1, SLIT2, SLIT3, SLK, SMAD1, SMAD4, SMARCE1, SMC1A, SMG1, SMG9, SMO, SMU1, SMUG1, SNAPC4, SNRK, SNRNP70, SNX15, SNX19,
SNX20, SOCS5, SP4, SP8, SPART, SPDEF, SPG11, SPG21, SPHK1, SPO11, SPR, SPTA1, SPTB, SQSTM1, SRC, SRCAP, SREK1, SRPK2, SRPX2, SRSF11, SRSF3, SSNA1, SSU72, ST3GAL3, ST3GAL4,
ST8SIA1, ST8SIA6, STAB1, STAR, STAT1, STAT3, STAT5B, STAU1, STIM1, STIM2, STK33, STK36, STRBP, STX11, STX17, STX18, STX4, STX6, STXBP5, STXBP6, STYX, SUGCT, SUGP1, SULT2B1, SV2A,
SVIL, SYCE1, SYCP1, SYCP2, SYCP3, SYK, SYNE1, SYNE2, SYNM, TACC1, TAF1, TAF1L, TAF4, TAF5, TAF8, TANK, TAPBP, TAS1R1, TBC1D1, TBCA, TBCCD1, TBCK, TBX6, TCF7L1, TCF7L2,
TDRD12, TDRD9, TEC, TECPR1, TEKT1, TESK1, TESK2, TFAP2E, TG, THBS1, THOC2, TIAM1, TIE1, TLR5, TMEM216, TMEM231, TMOD1, TMPRSS15, TMPRSS5, TMPRSS9, TNFRSF25, TNIK, TNKS, TNNI3K, TNS1,
TOLLIP, TOP1, TOP2A, TP63, TPGS1, TPGS2, TPM3, TPP2, TPX2, TRAF2, TRAF4, TRAK1, TRHDE, TRIB3, TRIM16, TRIM16L, TRIM35, TRIM39, TRIM45, TRIM46, TRIM47, TRIM65, TRIM8, TRIO, TRIP12,
TRPC7, TRPM3, TRPV4, TRPV6, TRRAP, TSC2, TSHR, TSPAN1, TSPAN11, TSPAN5, TTBK2, TTC19, TTC3, TTLL1, TTLL11, TTLL7, TTLL9, TUBB, TUBE1, TYK2, TYRP1, U2AF2, U2SURP, UAP1, UBE2F,
UBR2, UBTF, UFD1, UMOD, USP19, USP31, USP43, USP48, VAMP3, VAV1, VCL, VEGFA, VIM, VPS13B, VPS13D, VPS35, VPS45, VTN, VWF, WASF1, WASF3, WDR81, WEE1, WHR1, WNT16,
WT1, XPA, XRCC4, XYLT2, YLPM1, ZBTB38, ZCRB1, ZFHX3, ZFHX4, ZFR, ZNF592, ZSWIM2, ZYX
